# decreased embryonic neuroepithelium primary cilium number

Organism: Mus musculus
Source: Mouse Genome Informatics, Mammalian Phenotype annotations of single-gene genotypes

reduced number of the primary non-motile microtubule-based structures of the embryonic neuroepithelium which are typically short and straight, project apically into the neural tube lumen, and play an essential role in Sonic hedgehog (Shh) signalling and neural tube patterning

Genes whose perturbation gives this phenotype (7):
- 4933427D14Rik (RIKEN cDNA 4933427D14 gene): 4933427D14Rik<tm1.1(KOMP)Vlcg>/4933427D14Rik<tm1.1(KOMP)Vlcg> PMID:34241634
- Cc2d2a (coiled-coil and C2 domain containing 2A): Cc2d2a<tm1Asw>/Cc2d2a<tm1Asw> PMID:24947469
- Ccp110 (centriolar coiled coil protein 110): Ccp110<tm1.2Asw>/Ccp110<tm1.2Asw> PMID:26965371
- Cep152 (centrosomal protein 152): Cep152<tm1a(EUCOMM)Wtsi>/Cep152<tm1a(EUCOMM)Wtsi> PMID:24706806
- Cep164 (centrosomal protein 164): Cep164<tm1a(EUCOMM)Wtsi>/Cep164<tm1a(EUCOMM)Wtsi> PMID:29244804
- Ppp1r35 (protein phosphatase 1, regulatory subunit 35): Ppp1r35<tm1.1(KOMP)Vlcg>/Ppp1r35<tm1.1(KOMP)Vlcg> PMID:32628936
- Tctn3 (tectonic family member 3): Tctn3<tm2(Tctn1)Blnw>/Tctn3<tm2(Tctn1)Blnw> PMID:28800946; Tctn3<tm3(Tctn2)Blnw>/Tctn3<tm3(Tctn2)Blnw> PMID:28800946; Tctn3<tm1.2Blnw>/Tctn3<tm1.2Blnw> PMID:28800946

Identifier: MP:0013214
Synonyms: decreased embryonic neural ectoderm cilium number; decreased embryonic neuroectoderm cilium number; decreased neural tube cilium number
Parent terms: is a abnormal embryonic neuroepithelium primary cilium morphology
